GO term: recognition of apoptotic cell
Species: Homo sapiens
Database: Gene Ontology annotations
Description: The process in which a cell interprets signals (in the form of specific proteins and lipids) on the surface of a dying cell which it will engulf and remove by phagocytosis.
Identifier: GO:0043654
Synonyms: detection of apoptotic cell; detection of apoptotic cell corpse; detection of cell corpse; recognition of apoptotic cell corpse; recognition of cell corpse
Parent terms: is a phagocytosis, recognition; part of apoptotic cell clearance
Aspect: biological process
Evidence codes: IBA biological aspect of ancestor; IDA direct assay

Genes annotated directly (4):
- FCN1 (ficolin 1): involved in, IDA PMID:15804047
- FCN2 (ficolin 2): involved in, IDA PMID:15804047
- FCN3 (ficolin 3): involved in, IDA PMID:15804047
- SCARB1 (scavenger receptor class B member 1): involved in, IDA PMID:9211901; IBA
